Disease: Charcot-Marie-Tooth disease type 2B5
Species: Homo sapiens
Database: GenCC gene-disease validity submissions
Identifier: MONDO:0016454

Genes (1):
- NEFL (neurofilament light chain): supportive (autosomal recessive, Orphanet) PMID:20039262
